Organism: Saccharomyces cerevisiae S288C
Source: Gene Ontology annotations
Aspect: molecular function
Evidence codes: IDA direct assay

Genes annotated directly (1):
- ORA1 (oxidoreductase): enables, IDA PMID:12535615

GO term: serine 3-dehydrogenase activity
Catalysis of the reaction: L-serine + NADP+ = L-alpha-formylglycine + 2 H+ + NADPH.
Identifier: GO:0031132
Parent terms: is a oxidoreductase activity, acting on the CH-OH group of donors, NAD or NADP as acceptor
